Organism: Homo sapiens
Source: miEAA, NPInter mature

microRNAs (2):
- hsa-miR-342-3p
- hsa-miR-377-3p

microRNA set: NONHSAG023741
